Relations of Homo sapiens ETS1 in MSigDB transcription factor motif sets, through Pathway Commons

ETS1 controls expression of ABCG1; ACAD11; ACAP1; ACP2; ACSL4; ACSL5; ACTR2; ACTR3; ACVR2A; ADAM11; ADAM15; ADAMTS4; ADCY4; ADNP; AGAP2; AGPAT1; AKT1S1; AMD1; AP1B1; AP1G2; AP1M1; APBA1; APPL2; ARAP1; ARF3.
ETS1 controls expression of ARHGAP1; ARHGAP15; ARHGAP4; ARHGAP45; ARL4C; ARL5B; ARL6IP6; ARPC1B; ARPP19; ARRB2; ARSB; ATOH8; AZI2; B3GAT3; BAG4; BAG6; BAZ2A; BCL2L1; BCL2L2; BDKRB2; BIN3; BLNK; BMP4; BTAF1; BTBD16.
ETS1 controls expression of BUD31; C1orf122; C22orf15; CACNA1D; CALM2; CALU; CAMK1D; CANX; CAP1; CAPZA1; CAST; CBFA2T3; CBLB; CCDC85B; CCL2; CCNJL; CCP110; CD247; CD248; CD2BP2; CD3E; CD79A; CELF1; CEP164; CEP83.
ETS1 controls expression of CFAP57; CGGBP1; CHD2; CHIC2; CHID1; CHMP1B; CKS1B; CLEC14A; CMTM6; CNKSR1; CNOT10; CNTROB; CORO1A; COX17; CPEB4; CPNE8; CPXM1; CRADD; CSAD; CSF2; CSF3; CSGALNACT2; CSNK2B; CSRNP1; CTCF.
ETS1 controls expression of CTR9; CYB5R4; CYTOR; DAB2IP; DCTN5; DCUN1D3; DDIT3; DDOST; DDX23; DDX39B; DDX47; DEF6; DGKA; DGKZ; DHH; DKK2; DLC1; DLGAP4; DLST; DMTF1; DNAJA2; DNAJC1; DNMT1; DOCK11; DOK1.
ETS1 controls expression of DPCD; DPP3; DPP8; DPPA4; DR1; DRP2; DYNC1I1; E2F3; E2F5; EBNA1BP2; EGFL7; EGFLAM; EIF3K; EIF5A; ELK3; ELMO1; ELOVL6; EN1; EPHA2; EPN1; EPN3; ERCC1; ERCC6; ERG; ERI2.
ETS1 controls expression of ESM1; ETF1; ETV5; ETV6; EXTL2; FAM174A; FBXO28; FBXO3; FBXO36; FCHO1; FFAR4; FGFR2; FGFR4; FLNC; FMR1; FNTA; FOSL1; FOXN3; FOXO3; FOXO4; FOXP1; FOXRED1; FURIN; FXYD5; FYN.
ETS1 controls expression of GAB2; GABRA1; GALNT2; GATA3; GCNT3; GDE1; GDPD5; GFI1; GGN; GGNBP2; GGT7; GIMAP4; GIT2; GJA5; GLB1L; GLP2R; GMFG; GMPR2; GNAI3; GPANK1; GPN2; GPR107; GPR150; GSPT1; GTF2B.
ETS1 controls expression of GTF3C1; GTSF1; HBEGF; HCLS1; HCST; HERC4; HIC1; HM13; HMG20A; HMGA1; HMHB1; HNRNPD; HNRNPK; HOXA1; HOXA10; HOXC4; HSD3B7; HTR2C; HYAL2; IKBKB [PMID 30177839]; IL11RA; IL12B; IL13; IL1RAPL2; IL7R.
ETS1 controls expression of IMPDH1; INCA1; INO80B; INSIG2; INTS3; IPO7; IRAK4; ITGA11; ITGB3BP; ITGB7; ITM2C; ITPKB; ITPR1; ITPR2; ITPR3; ITPRIPL1; JUNB; KAT5; KCNAB2; KCND1; KCNQ1; KCNQ1DN; KDF1; KDM6A; KIF1C.
ETS1 controls expression of KIF3B; KLF12; KLF13; KMT5A; KRTCAP2; KTN1; LAG3; LANCL3; LCK; LCP1; LCP2; LIF; LIMD2; LIME1; LIN28A; LINC01565; LINC03040; LINC03124; LOXL3; LPXN; LRFN4; LRP5; LRRC41; LRRC49; LRRN3.
ETS1 controls expression of LSM1; LSR; LTBR; LUC7L; LYL1; LYN; LYPLA2; LZIC; MADD; MAGED1; MAP4K1; MAP4K2; MAP4K4; MAP7D1; MAP9; MAPKAPK2; MARK1; MCTP1; MCTS1; MED26; MED8; MEF2C; MGAT4A; MGAT4C; MIDEAS.
ETS1 controls expression of MIR22HG; MKRN3; MLEC; MMP1 [PMID 8754832, 16569638]; MMP3; MON1B; MRPL3; MRPL52; MTIF2; MTMR12; MTMR2; MTOR; MTPN; MUSK; MYH10; NANS; NASP; NAT14; NCEH1; NCR3; NDUFA4; NDUFS2; NEDD4; NEDD8; NF1.
ETS1 controls expression of NFKBID; NHERF1; NIPAL3; NIPBL; NKAPD1; NME1; NME2; NMNAT1; NOSIP; NR1D1; NR1H2; NRAS; NRDC; NRG1; NT5C2; OGG1; OLFM1; OMA1; ORC4; PABPC1; PACC1; PAFAH1B2; PALB2; PARS2; PAX6.
ETS1 controls expression of PCDH7; PDAP1; PDGFB; PDLIM2; PDZRN4; PEG10; PIK3CG; PIK3R4; PKN1; PLCB2; PLEKHG2; PLEKHH2; PML; PNMA1; POF1B; POLD4; POLL; POU2AF1; POU3F4; PPHLN1; PPIG; PPIL1; PPME1; PPP1R14C; PPP1R16B.
ETS1 controls expression of PPP1R9B; PPP4C; PPP4R3C; PRKACA; PRKACB; PRKAG1; PRKAG2; PRPF19; PRSS27; PSMC2; PSMD12; PSMD13; PSME2; PTBP3; PTK2; PTPN11; PTPRN; PTRH2; PYM1; PYROXD1; RAB43; RAE1; RAP2C; RASA2; RBM4.
ETS1 controls expression of RBMS2; RGL2; RGMA; RGS14; RGS3; RHOV; RIN1; RIN3; RINL; RIPOR1; RLIM; RMI1; RNF31; RNF40; ROCK1; RPL26; RPL41; RPL6; RPLP2; RPS18; RPS3; RRAS; RUNDC3A; RUVBL1; RWDD4.
ETS1 controls expression of S100A10; SASH3; SCN2A; SCN3A; SDE2; SEC24C; SEC61A1; SEMA4C; SEPTIN1; SH3BGRL; SHC1; SHC3; SIGIRR; SIPA1; SIRT3; SKAP1; SLC12A4; SLC16A2; SLC25A37; SLC30A7; SLC39A11; SLC41A1; SLC4A1AP; SLC7A1; SLC9A9.
ETS1 controls expression of SLITRK1; SNCAIP; SND1; SNRPB; SOST; SOX14; SOX2; SPI1; SPIB; SPNS3; SPRED1; SPRED2; SPRY2; SPTY2D1; SRPRA; SRSF6; ST3GAL2; ST7L; STARD13; STAT5B; STK10; STK16; STK4; STOML2; STX11.
ETS1 controls expression of STX19; STX5; SUCNR1; SYT5; SYVN1; TAF8; TBC1D10C; TBC1D17; TBCC; TCERG1; TCF12; TCF7; TEAD3; TFCP2; TFE3; TGFB3; TGIF2; THAP10; TIGD6; TIMP4; TMEM161B; TMEM185A; TMEM204; TMEM256; TMEM71.
ETS1 controls expression of TMUB2; TNF; TNFSF13; TNKS2; TNNI2; TNS2; TOMM22; TOMM70; TOR4A; TPGS1; TPP2; TRAPPC1; TRAPPC11; TREML2; TRIM41; TRIM44; TRIM46; TRMT2B; TRPC4AP; TSC22D3; TSC22D4; TSHZ3; TSPAN1; TSPAN31; TTPAL.
ETS1 controls expression of TUBA1B; TWIST1; TYMP; TYRO3; U2AF2; UBA5; UBALD2; UBE2F; UBE2L3; UBE2R2; UBTF; UFC1; UGGT2; UHMK1; UQCRH; USP3; UXT; VAV1; VCAM1; VMP1; VPS39; VPS52; VWA7; WDFY4; WDR11.
ETS1 controls expression of WDR53; WDR74; WDR81; WRAP73; XAB2; YIPF2; YRDC; ZBTB11; ZBTB12; ZBTB41; ZBTB7A; ZC3H10; ZC3H11A; ZCRB1; ZDHHC5; ZFP91; ZKSCAN5; ZMAT3; ZMYND8; ZNF175; ZNF184; ZNF205; ZNF22; ZNF22-AS1; ZNF24.
ETS1 controls expression of ZNF296; ZNF322; ZNF35; ZNF384; ZNF408; ZNF585A; ZNF585B; ZNF687; ZNF70; ZNF768; ZSWIM8.
ETS1 has its expression controlled by ATP12A; ETS2; FOXF2; FOXO4; GATA4; GFI1; LEF1; MEF2A; MEIS1; NR3C1; PGR; REPIN1; SOX9; STAT4; STAT5A.